Organism: Homo sapiens
Source: LncTarD

Negatively regulated targets (1):
- GAS5 (growth arrest specific 5): Esophagus squamous cell carcinoma, sponge, cell growth(-); PMID 29170131

Regulator (lncRNA or gene): miR-196a
